Organism: Gallus gallus
Source: Gene Ontology annotations
Aspect: cellular component
Evidence codes: IBA biological aspect of ancestor; IEA electronic annotation; ISS sequence or structural similarity

Genes annotated directly (5):
- SNRPD3 (small nuclear ribonucleoprotein D3 polypeptide): part of, IBA
- SNRPE (small nuclear ribonucleoprotein polypeptide E): part of, ISS
- SNRPGP15 (small nuclear ribonucleoprotein polypeptide G pseudogene 15): part of, IBA; IEA
- SNRPN (small nuclear ribonucleoprotein polypeptide N): part of, ISS; IEA
- STRAP (serine/threonine kinase receptor associated protein): part of, ISS; IEA

Genes annotated directly: part of, IEA (7):
DDX20, GEMIN4, GEMIN5, GEMIN7, GEMIN8, SNRPD2, SNRPF

Further genes annotated to more specific terms (2):
GEMIN2, FMR1

GO term: SMN-Sm protein complex
A protein complex formed by the association of several methylated Sm proteins with the SMN complex; the latter contains the survival motor neuron (SMN) protein and at least eight additional integral components, including the Gemin2-8 and unrip proteins; additional proteins, including galectin-1 and galectin-3, are also found in the SMN-SM complex. The SMN-Sm complex is involved in spliceosomal snRNP assembly in the cytoplasm.
Identifier: GO:0034719
Parent terms: is a Sm-like protein family complex; part of cytoplasm
Child terms with annotated genes: SMN complex (7)
